Organism: Mus musculus
Source: Mouse Genome Informatics, Mammalian Phenotype annotations of single-gene genotypes

Genes whose perturbation gives this phenotype (1):
- Slc31a1 (solute carrier family 31, member 1): Slc31a1<tm1Jgt>/Slc31a1<tm1Jgt> PMID:11391004

Phenotype: decreased Reichert's membrane thickness
reduced width of the extraembryonic basement membrane that forms on the inner surface of the trophectoderm during placenta morphogenesis and is secreted by the distal parietal endoderm
Identifier: MP:0012096
Synonyms: reduced Reichert's membrane width; thin Reichert's membrane; thinned Reichert's membrane
Parent terms: is a abnormal Reichert's membrane thickness
